# r9 part of basointermediate reticular formation

Organism: Mus musculus (genes given as human orthologs)
Source: Harmonizome dataset Allen Brain Atlas Adult Mouse Brain Tissue Gene Expression Profiles
Set type: tissue
Association: gene-tissue associations by differential expression of gene across tissues
Measurement: gene expression by in situ hybridization

High expression (1283):
MARCHF10, TADA3, UNC93A, CCDC43, ETV3, MED8, MRPS2, PTDSS1, TANGO6, CCDC66, SHOC2, BRAT1, SLC39A9, HELZ, TMED5, MEA1, FOXI2, ASB2, RBKS, RAI1, CCDC110, MLXIP, LCMT2, MYPOP, CTBP1,
HSCB, RTKN2, SLC22A15, CTSW, APC2, GUK1, SMU1, PEX11B, PLXNB3, TAAR2, LIPT2, SRXN1, PDE8A, ZNF513, EIF5, BPNT2, KLHL12, PPP2R1B, ASPN, KREMEN2, COX6A1, FANCA, SLC27A2, SELENOV, CHM,
CCT8, CD302, ATG4B, IHO1, GEMIN5, PLEKHM3, FAM174A, BORCS8, COPG2, TMEM230, RBBP5, NAPG, TTC9, MRPL22, CIMAP1A, TTC1, ATP6V1H, RAN, VRTN, SRARP, EEF2, PREP, RCL1, ZNF408, SULT4A1,
SDHD, ST8SIA4, WDR81, TIE1, AGPAT3, SPOCK2, NPVF, PPP2R3C, CRADD, ELF4, IKZF1, SLC12A8, ATP5F1A, VCPIP1, EVX1, OLFM4, PTCRA, MC3R, ATP5F1C, B4GALNT2, RIT1, DDR1, DEXI, DUT, FASTKD2,
H3C8, TRAP1, TMF1, MTMR3, ATP6V0B, FBXW2, HGH1, MSH6, DRAP1, FAM221A, HSF4, CENPK, NDUFAF2, PHKG1, TMEM139, TEX28, UBE2O, NRCAM, RAB3GAP2, KCP, CCDC90B, MAD1L1, BMPR2, TINAG, ADHFE1,
GPER1, TMC4, SUPT3H, ZNF502, VNN1, MR1, TYW3, MMP19, BDP1, ERAS, APBB2, APOL6, EPPK1, GREB1L, HTRA2, KPNB1, ARHGAP44, PADI2, PTGDR2, ELMOD3, CDC5L, OR6S1, CNOT11, XK, ADCY3,
SLC25A25, PSMB6, SINHCAF, ZNRD2, MAP4K4, TAFA5, KRT4, MON1A, FAM217A, MKI67, RUSF1, MINDY1, TGM5, KATNBL1, ZW10, KRT35, FECH, ZNF251, SPATA32, IRAK1, GAB1, ABRAXAS2, LIN52, CSDE1, AKT1S1,
CCER1, TRPV1, RSPO3, CNDP1, CLCN3, COPS6, NIPAL4, ME3, TLE6, ANKRD61, HMGA1, LRRIQ4, AQP9, TRMT11, SLX4, SLC27A4, SLC35B4, RTN2, KAT7, FGF20, CBY1, LRRC15, CEPT1, TASL, DENND2C,
MRTFA, TOP2A, TADA2B, SLC5A6, ESS2, BPIFA3, CDC42BPB, SYCP3, YARS1, SEMA4C, ATP6V1B2, MCM9, CAPN3, MDGA1, SNF8, C10orf71, NODAL, CHP1, EMC8, BIN1, GRB14, NME2, NDUFAF1, KLHDC10, BBS2,
PDPN, SLC16A10, ADTRP, MARCHF5, YWHAB, DERL3, SLCO2A1, SPRR1A, TRAPPC1, FAM170A, RND2, UCK1, PLEKHS1, ARHGEF17, ST3GAL3, SLC10A6, ABCB8, UROD, SPATA20, VSIG1, ATG4C, NT5M, MTAP, ARMCX5, VEGFB,
CASP8AP2, USP35, GIMAP8, CABP4, FAM170B, SEC16B, SNCG, AGPAT2, ENTREP1, LAMTOR2, CCDC185, UQCRFS1, DEPDC7, TP53I13, ANKRD46, TECR, TMT1A, KLF1, TMEM192, DDRGK1, TWNK, LY75, TMUB2, NUDT18, YJU2B,
GPRIN2, NDUFAF5, HDHD3, GOT2, TRAF7, CCDC47, SLC35F6, PGP, ABCF1, SACK1H, LVRN, TMEM160, CD80, HS3ST1, KBTBD3, IPMK, PNLIPRP1, MEN1, SLC25A3, TAS2R38, EMD, CD46, GLT1D1, VPS35L, TMEM114,
GNG11, DCAF8, TMEM250, TTC34, CDC50B, IL12RB1, TBX21, CEP57, CADM4, ZNF786, C2orf42, MYC, SLC25A34, UBR4, PRKAB1, SEC23IP, CEP164, CDK5RAP1, FBXW9, YTHDC2, KIAA2013, ESF1, ZNF665, SZT2, ABTB2,
SPMAP2, PLD5, DIS3L, CMSS1, CRYGS, ABCF2, APC, RBFA, HLF, SACK1E, TTLL12, SUCLA2, HOGA1, COPS9, PTPRT, C1QTNF6, BBC3, TTC27, CNIH3, OSCP1, RAB7A, APAF1, DISP2, ADM, JKAMP,
GRAMD2B, MOSPD3, SPOPL, KIF26B, TIMM22, RSAD2, LRRC8C, SH3BP5L, CPSF2, RASGRP3, BRDT, PATL2, RFT1, PRSS42P, BDKRB2, SIN3A, FUT4, CLINT1, CDCA4, RARA, WNT8B, PTK7, AIFM2, SMIM12, BARX2,
FXR1, SURF1, FGF13, TRAK1, CPN2, AIF1, CCKAR, PRPH2, ZNF579, RTL3, LIN54, SEH1L, STARD4, STX17, COX4I1, FAM209B, INO80D, PHB1, DHX37, ASB11, RAB11FIP5, TLR5, SPESP1, RNF222, SLC25A11,
DNAI7, ZMAT3, ZNF628, SNAP91, SMAP2, PSMC6, EPS8L3, JAK3, FGF19, LIN9, ABCC2, TLCD3A, ANGPTL6, HOXA9, TSGA10, BRICD5, HMX3, EFTUD2, NDRG3, R3HCC1L, FRMPD1, SLC12A7, AZIN2, KANSL2, EPGN,
RANBP1, NOC3L, TAF13, NACC1, TIMM23, LRRC34, CRPPA, WNT10B, PASK, CDC16, SPATA3, DHRS13, INSIG1, KCNA3, NEURL4, PRKRA, WNT1, THOC5, SIGMAR1, THEM5, EIF3F, PRKD1, TMEM43, TBC1D19, UBA3,
NUCB1, PRDM10, AURKA, C17orf75, WDR70, GGT6, UBE2V2, MBD4, ZP2, MAP3K11, ATP2C2, ZC3HAV1L, KPNA1, RHOJ, IMP3, DCUN1D1, PDE4B, XPNPEP2, HLX, TSHB, PRPSAP2, WFIKKN1, KLHL15, GPSM3, TXNIP,
TNFRSF12A, PHAX, DIO1, TMED4, IL21, NRG3, RBM19, MYOT, SLC10A5, IFT74, CD5L, REEP5, PREB, SNX19, PARPBP, FAM216B, TIPARP, GSR, ABHD10, AURKAIP1, YPEL4, WDR7, NAE1, IRF9, SCAMP3,
PLA2G4D, OPTN, ZNF750, ZSCAN22, OAS3, THY1, APP, CNR2, KIN, GREB1, FIG4, SLC25A39, PRODH2, STX19, PSMA5, SLC35B2, ARHGEF10L, SYT8, ATP5MF-PTCD1, LAMP1, C6orf15, TRAM2, NDUFS8, RPUSD4, ZNF174,
MOCS2, GPR37, F11, PAX4, EIF4ENIF1, ADAM19, TBC1D9B, ATP5PB, MPP1, MTMR2, OXSR1, SEPHS1, RRP36, DCTD, FBXO28, GALNT1, MRPL19, BACH2, PARD6G, CDC50A, MGARP, CPAP, DMP1, FAM111A, HERC6,
DDX1, COA3, KCNJ16, KIF1A, TCFL5, CHID1, TMEM52B, PPP1R14D, PLK1, ZBTB6, POC1B, LMX1A, HMGB4, OR52L1, CALML5, CLCN2, SPRYD3, NPC1L1, MCM3, EPB41L3, PEX11A, ELAVL2, TLR8, NFE2L2, MTCL3,
TRAF5, PLG, HUS1, APBA1, RPS16, PARVB, SECISBP2, OTOG, GUCY1A2, SIGLEC9, RPP40, DAXX, PRLHR, ARL2, SAXO1, ZNF341, UBALD2, RTL5, EDIL3, OLIG3, MSH5, SEPTIN4, ACTA2, MYB, STK32A,
PYGO2, PMM1, NUS1, PWWP3B, ROS1, LSAMP, CPTP, SLC25A10, SPDYA, SHISAL2B, NR1D1, ANGPTL2, CLASP1, UTP6, DSE, DDX11, EIF1AD, PSMD11, PGCKA1, HLCS, ADCY7, EEA1, TUBE1, GBA1, PSMD13,
YWHAG, SEC31A, ERMARD, BATF2, ZNF503, RASSF5, EPS15, LETM2, LIPI, XKR5, STX12, ADD2, DIP2A, PHOSPHO1, SPACA7, ROMO1, HGS, STAT1, RGN, CDK5, ZMYND8, SLIRP, SLU7, CENPP, SYN3,
C3orf38, FDXACB1, MED19, HEXA, ACSM4, ATG14, TPCN2, ANKLE1, RHBDF1, OCM, QKI, OGFOD3, IFT22, DMAC2L, KLHL26, SDR39U1, HDAC3, C16orf78, ZFP41, ADAMTS10, ACACA, TUBB1, ADSS2, WNT2B, FJX1,
MATCAP2, TULP4, STXBP1, KXD1, ALX1, SNAP29, SFRP1, RTL8B, BRSK1, MYO9B, BHMT2, STRAP, SLC35A5, MAP4K5, SUMO1, DNAJB12, ALDH1A3, DUS4L, KLHL25, ASB5, FBXO17, GATAD1, GET1, ADORA3, FGGY,
SLC38A1, VPS26C, IMPG2, PTAFR, MGAT2, BIN3, TFRC, ACAD9, RNF208, MOGAT1, BIVM, ESR2, DMBX1, MEOX1, YWHAH, PHKG2, DHRS9, TRIP13, VSX2, CCL17, CSTB, ZBTB1, PSMA6, GALNT15, STX11,
ODR4, MAML3, C1GALT1C1, ODF2L, PODNL1, MROH1, NDUFA9, ISCU, TEDC2, WEE1, ADCY10, POU4F3, GTF2A2, LRRC49, GOT1, ITPR3, KGD4, ZFTRAF1, BCL2L12, BEX3, CYBC1, ELOC, TRAPPC8, VAX1, LETMD1,
FIMP1, DYNLT2B, PPFIBP2, DOK4, CRISPLD2, AANAT, GJD2, IL20RA, SAMHD1, SPEN, UTP3, DPYSL4, PRRX2, PLEKHM1, IL21R, PPP1R7, PSMA7, MS4A6A, ZNF385B, LRP11, MSH3, UCHL1, SSNA1, WDR74, NDUFV1,
TFDP2, PMPCA, MGST3, KLHDC2, VAMP1, DRC10, BACE2, SPARCL1, ARRDC2, UEVLD, CRH, PTPN18, FKTN, UBE3C, TEAD4, ATRX, KCNG1, NKPD1, TMEM140, GSX2, ATP6V0E2, ALG9, DTX1, ABCB11, POLR1C,
TOR1AIP2, CYP26B1, XTBD1, C9orf40, COG7, TBX10, HMGCS2, MOK, MROH6, CD5, SNX32, S100A4, NDUFA2, NDUFC1, MAPK9, QPRT, TPST2, KCNK10, FADS3, ZBTB42, CCT2, TFPI, TMCO5A, KMO, PDK3,
KCNA1, TPPP3, PSKH1, SLC15A3, IQSEC3, FBXO44, HACD1, LRRC8E, LOC100505478, ABCD4, ATP6V1E1, ARSA, MBD3L1, GPATCH2L, OAZ2, ISCA2, CLHC1, REM1, PHLDB2, METTL26, TNFRSF11B, APOOL, EIF3D, SLC22A23, THUMPD2,
MRPL39, DOP1B, BTD, ZNHIT2, CLTB, MRPL32, EPB41L1, PRDM2, FBXL21P, BMP5, CD1D, PTS, ATP9B, SHANK2, TAF11, GUCA2A, S100A16, FAM124B, TBATA, AKNA, MAP3K20, CSK, IL10RA, PLK3, ARL5B,
SPNS2, MTF1, FAM163A, PLXNA3, HYPK, ENTR1, NRF1, COX7B, CALCB, CLU, SDR16C5, LCP2, AUH, SERAC1, VPS11, TAGLN3, BEND3, ZFAND2B, NDST2, TREML2, DNAH11, SH3RF3, FGB, COPRS, PCDHGB1,
PKD1L2, SLC25A31, STK35, ABCC6, MPHOSPH8, DHX9, G6PD, VAPA, SERPINA3, ENO1, SPATA7, METTL24, UTP14C, MMAA, HEMK2, RIMS4, LOC100132146, LMOD3, MRE11, TEX55, NOX3, TXNDC8, ATG9A, PDE6C, TLN1,
SACM1L, IKZF2, UBE2E2, RBBP4, BCAP31, C21orf91, MAST4, TPRKB, GTF3A, TSC22D4, FSD1, FRS3, ATP1B4, ZSCAN29, SGSM3, SLC38A4, COL2A1, CAPNS1, JAM2, SLC11A2, C3orf52, PRSS21, TNNT2, EPPIN, SLC38A2,
ACOX2, GNA13, SP2, HMX1, SEZ6L2, DND1, RAX, SAG, GAS2L1, MIF, TTC39A, GBE1, ZBP1, NUP133, TJP3, RNF139, MYF5, KCNJ12, MCRIP2, COL22A1, HSPD1, SLC7A1, MLXIPL, SETBP1, SRP54,
ANK1, HECTD2, PITPNM3, ZNF358, ULBP1, SCARB1, SHE, SYCE2, RAB3GAP1, TGFB3, MMEL1, C4orf50, GOLGB1, RPP30, ZHX1, CREB3L1, ZSWIM9, PCYT1B, DYNC1LI2, OR10C1, KRT32, RBIS, MGME1, KLHL24, SLC4A8,
DLX5, FAM168B, PRKAA1, DDT, REG3G, C1orf116, C1orf210, MAP6, DMWD, ETAA1, ZNF275, NDUFV2, KLC1, PLBD2, DNMT3A, TAMM41, ERCC5, SLURP1, PPP1CB, MGAT4B, ABCA2, SIPA1L2, VCP, RBM38, BTF3L4,
SEMA4A, DAP3, MAGEB18, TCEA3, NEB, COLEC12, TMEM60, EIF2S2, PIP4P2, CHMP2A, CFAP20, MUM1, REEP1, DMAC2, MOB3B, SLC6A15, OLIG2, KLHL27, ZNF687, LRRC8A, MYO1F, AQP11, OPTC, IDH3G, FNBP1,
NALF1, MAEA, YPEL5, PAQR7, SFRP2, CCNE2, KLC2, CMPK2, LRRC73, SEC16A, ACSL1, MFSD6, FIBIN, NFIC, IGF2R, P2RX6, DRAXIN, TATDN3, TCF25, MFSD2B, FOLR2, C2CD2, PLA2G4A, CCT7, CER1,
ANKRD55, C9orf72, GPN3, IQCK, SMARCA5, MCF2, COIL, IQSEC1, CD300LG, CRB2, DENND3, SNTG1, UBA7, TESK1, NFATC2IP, LTF, ADCY9, FRMD4B, MRPL17, UGP2, COQ5, SMIM23, CRYAB, COLGALT2, FMN1,
SLC2A3, ANAPC2, ADAMTS6, KAT5, SMPD1, AMPD1, MAPK8IP2, SH3BGRL2, ALOX5, SFMBT2, UTRN, DCST1, ANXA13, HMBOX1, CANT1, PLAAT3, ERVFRD-1, CDR2, AKAP11, LIG1, ZBTB48, TCAF2, CNTNAP4, CCDC92, LILRB3,
ORC3, GLYAT, PALB2, SLC6A9, RAB23, SGF29, LGALS1, ZNF839, LIPE, ELAC2, TCF12, BMPR1B, TNS1, DPM2, LOC101929327, INPP5F, CNIH1, TMEM218, STAB2, MTCH1, SMURF1, TMPRSS11F, APBB3, FIGNL1, TMEM238,
GJB1, CHCHD4, SEC24A, STIL, PRPF38B, TMEM163, S1PR2, TBX6, LHFPL3, DUSP28, AQP5, UNC119B, RAB29, GUCY2D, ELP3, PIGW, PHF20, NTF4, MMP27, GPX5, TBC1D23, RND1, NAALADL1, IL6R, SAMD11,
TBC1D12, SMG8, ELOVL4, CCT5, ASB1, TRUB1, TMEM150C, FOXD2, RIN3, TPD52L2, TSSC4, FFAR4, RUNDC1, UGT2B28, PCSK7, PLA2G6, KRT12, MRPL46, OCIAD1, GP9, GPX2, AWAT1, HS6ST1, DRAM2, CXCL16,
PCLAF, PLA2G10, RNASE2, LEPROT, PEAR1, RHOT1, ME1, PIK3C3, FASTK, ADCYAP1R1, NOD2, PIP5KL1, PLA1A, GPX7, BPIFB1, PXMP4, SPSB1, TMEM127, MPZL3, CENPL, SLC5A1, GEM, PNKD, LPAR6, CRTAC1,
NME4, DNAH10, HPGDS, CDKAL1, SLC25A5, ABCC8, STAT3, ZNF771, HAS3, CIB4, SAA1, TROAP, CYP4A11, RAB34, CBX2, OR4E2, SLC35B3, ABL2, ANKK1, PPM1K, BECN1, TCP11L1, TFAP2D, APLP1, ZSCAN12,
SLC6A16, ATP6AP1, PFN1, SALL3, ACTC1, DAZAP2, DNTTIP2, TAF1B, ADGRG4, TMBIM1, KCNA7, AXIN1, RGSL1, C1QBP, MTBP, IRX2, MBOAT1, PSPN, PARN, LIG3, ZNF585A, PENK, NDFIP2, TRAK2, ANXA4,
CD109, ARPC2, CISD1, TRMT6, SRPRB, MBP, PRDX5, PUS7

Low expression (329):
OLFML3, AGPAT1, RNF141, APOH, CILK1, SRSF11, ZIC2, BLNK, TMEM167B, ELAPOR1, PCDHGA8, IFRD2, PRRT4, PLAGL1, KIRREL1, DNASE1L3, SLC35G6, EFNA1, ERLEC1, SCYL3, EXOC3L4, POLM, DNAJC28, MRPS17, ATF7IP,
DHRS7B, NNAT, BKGD, TMEM100, ASGR2, TMC8, SQOR, MIF4GD, PCNX4, CD47, CA4, EMILIN1, ATAD1, ETV4, CHRDL1, SDHAF2, NUP88, CD300E, MACROH2A1, DIDO1, CDK5R2, AGPAT5, OOEP, NUP107, PDZD11,
METTL25B, PRDM16, MMP10, LNX2, LZTR1, UBL7, EIF3C, SLC30A1, SLC25A23, CHST9, DNAJB8, IFFO2, CYP2C8, SPON1, VPS45, GSK3B, RFC1, EPHA10, KCTD13, KCNIP3, ATN1, EDARADD, ZDHHC14, PARP2, B9D2,
DCAF12, CNFN, SHTN1, BAZ1B, LYSMD4, USP24, TIMMDC1, RRH, MYCL, RASSF9, NPEPPS, NAGPA, TNRC18, INO80, BHLHA9, LAPTM5, SMARCD1, PSMD14, FBXO21, KCTD11, SDC3, EP400, TBPL1, OR1L8, CAVIN3,
SOX17, SYS1, CHRNE, CABP5, CENPE, RPE, VSIG4, OCEL1, FYRD1, SUZ12, ST14, MRPS16, KCNK4, SNX18, SYT17, MRI1, KRT79, SIRAL2, MAFF, WDR83, H2BC17, ELL, RAC1, C11orf68, TMEM222,
KDELR1, IGFBP4, DSN1, RNF135, ATAD3A, SRRT, ERBB3, ETF1, H2AC25, CARNMT1, JAZF1, DGKH, TACC3, RBM10, PAN3, ACADVL, IRAK1BP1, PABPN1, SLC26A11, DNAI4, SLITRK5, BRWD3, HOXC10, SIX5, PIM1,
MTARC1, SPTBN1, CLPS, NCOA1, CREB3L4, NHLH2, TMEM47, OR51I1, CCDC125, FZD7, LRPAP1, GAPVD1, ZNF706, PSD3, THOC1, VOPP1, TMEM132A, B2M, LRP1, APH1B, TRIM11, NIBAN2, KDM5B, WHR1, PLA2G2F,
VRK2, TEX35, PARP6, RIMS3, SAXO5, ARHGEF5, ARHGEF18, UQCRC2, TMEM116, DCTN5, EIF2AK1, BCCIP, PSORS1C2, NOP2, RPL22, MAPK7, SETD4, HS2ST1, FBXO4, POFUT3, GNL2, SIGLECL1, GAMT, POLR2H, PIK3R2,
ITPRIPL2, MEGF6, MRPL16, HSF5, TIA1, PPP1R16B, DLG1, VPS8, PTPRZ1, PIWIL2, ELP6, TMBIM6, BCO1, RAP1B, CD79A, TSC2, OXGR1, NGEF, AREG, SORCS3, SAMD8, AMZ2, CCDC158, CSRNP3, GLOD4,
GPR34, C3orf70, SLC38A11, SETD3, TAF4, NCKAP5, ARID4A, UACA, DHRS11, MMP12, GNAI2, MICOS13, SDCCAG8, SLC46A3, ARMCX1, ZC3H10, GLB1L2, FAM133B, PUM2, EPHA5, CES3, SPRY2, UNC45A, ADGRA2, GPX8,
TEX56P, LDHA, SLC1A5, EIF3M, CNOT7, FKBP1A, KCNF1, NUDT3, TTC23L, DERL2, ECRG4, LZTS3, GNB1L, GNB1, TMEM120A, PRPF6, LAMC3, MZB1, ARIH2, INHBA, FAT4, PER2, CCNK, PABIR1, PDE5A,
AHR, FAM161B, PPA2, SH3RF2, DAPP1, OR51D1, HTRA3, KLHL41, ROM1, SNRNP200, AQP3, SENP6, MFAP3, LDB2, GRK4, TBC1D20, DDX18, COL1A2, TDRD5, PTPN13, ZNF658, TREM2, CHMP7, ITM2C, NAGLU,
FKBP11, MFNG, MUC15, ZNF717, ABRAXAS1, NARF, EYA3, CFAP410, RCN3, LSR, EHHADH, AGBL5, METAP2, RNASEL, SEMA6B, SPATS2, EXOC3, PCMTD2, RHOBTB3, PIK3R6, MFN2, EMSY, MAMDC2, PPARGC1A, UBTD1,
EPB41L2, SDC2, RANBP9, CYREN
